Set: CHD1 (part 4 of 4)
Species: Homo sapiens
Database: Harmonizome dataset ENCODE Transcription Factor Targets
Description: chromodomain helicase DNA binding protein 1. The CHD family of proteins is characterized by the presence of chromo (chromatin organization modifier) domains and SNF2-related helicase/ATPase domains. CHD genes alter gene expression possibly by modification of chromatin structure thus altering access of the transcriptional apparatus to its chromosomal DNA template. [provided by RefSeq, Jul 2008] (NCBI Entrez Gene Database, 1105)
Link: http://www.ncbi.nlm.nih.gov/gene/1105
Set type: transcription factor
Association: target gene-transcription factor associations by binding of transcription factor near transcription start site of gene
Measurement: transcription factor DNA-binding by ChIP-seq

Genes, continued:
MEIS1 MEIS2 MEIS3 MEIS3P1 MELK MELTF MELTF-AS1 MEMO1 MEN1 MEOX1 MEOX2 MEPCE MERTK MESD MESP1 MESP2 MEST MESTIT1 MET METAP1 METAP1D METAP2 METRN METRNL METTL1
METTL13 METTL14 METTL15 METTL16 METTL17 METTL18 METTL21A METTL21C METTL22 METTL23 METTL25 METTL26 METTL2A METTL2B METTL3 METTL4 METTL5 METTL6 METTL8 METTL9 MEX3A MEX3B MEX3C MEX3D MFAP1
MFAP2 MFAP3 MFAP3L MFAP4 MFAP5 MFF MFGE8 MFHAS1 MFN1 MFN2 MFNG MFRP MFSD1 MFSD11 MFSD12 MFSD2A MFSD2B MFSD6 MFSD6L MFSD8 MGA MGARP MGAT1 MGAT2 MGAT3
MGAT4A MGAT4B MGAT5 MGAT5B MGC12916 MGC16142 MGC16275 MGC27382 MGC2889 MGC45800 MGC72080 MGLL MGME1 MGRN1 MGST1 MGST2 MGST3 MIA-RAB4B MIA2 MIA3 MIAT MIB1 MIB2 MICAL1 MICAL2
MICAL3 MICALL1 MICALL2 MICOS10 MICOS10-NBL1 MICOS13 MICU1 MICU2 MICU3 MID1 MID1IP1 MID2 MIDEAS MIDN MIEF1 MIEF2 MIEN1 MIER1 MIER2 MIER3 MIF MIF4GD MIGA1 MIGA2 MIIP
MILR1 MIMS1 MIMS2 MINAR1 MINDY1 MINDY2 MINDY3 MINDY4 MINK1 MINPP1 MIOS MIOX MIP MIPEP MIPOL1 MIR101-2 MIR106A MIR106B MIR10A MIR1179 MIR1181 MIR1182 MIR1184-1 MIR1184-2 MIR1184-3
MIR1197 MIR1203 MIR1204 MIR1205 MIR1206 MIR1207 MIR1208 MIR122 MIR1224 MIR1225 MIR1226 MIR1227 MIR1228 MIR1229 MIR1234 MIR1236 MIR1238 MIR124-1 MIR124-2 MIR124-3 MIR1243 MIR1247 MIR1248 MIR1249 MIR1253
MIR1256 MIR1258 MIR125B1 MIR125B2 MIR126 MIR1260B MIR1264 MIR1266 MIR1276 MIR1279 MIR128-1 MIR128-2 MIR1281 MIR1282 MIR1284 MIR1287 MIR129-1 MIR129-2 MIR1292 MIR1298 MIR1304 MIR1306 MIR1307 MIR130A MIR130B
MIR132 MIR1322 MIR1323 MIR1324 MIR133A1 MIR134 MIR135B MIR136 MIR137 MIR138-1 MIR138-2 MIR141 MIR142 MIR143 MIR144 MIR145 MIR1468 MIR1469 MIR146A MIR146B MIR1470 MIR147A MIR148A MIR148B MIR149
MIR152 MIR153-1 MIR153-2 MIR1537 MIR1538 MIR1539 MIR155 MIR155HG MIR15B MIR16-2 MIR17 MIR17HG MIR181A2 MIR181A2HG MIR181B2 MIR182 MIR184 MIR18A MIR1908 MIR191 MIR1910 MIR1911 MIR1912 MIR1914 MIR1915
MIR1915HG MIR193A MIR193B MIR196A2 MIR196B MIR1976 MIR199A1 MIR199B MIR19A MIR19B1 MIR200C MIR202 MIR203A MIR203B MIR204 MIR208B MIR20A MIR21 MIR210 MIR210HG MIR211 MIR2110 MIR2114 MIR212 MIR22
MIR223 MIR2276 MIR2277 MIR2278 MIR22HG MIR2392 MIR23A MIR23AHG MIR24-2 MIR25 MIR2682 MIR26A1 MIR26A2 MIR26B MIR27A MIR2861 MIR296 MIR298 MIR299 MIR29A MIR29B2 MIR29C MIR300 MIR301A MIR301B
MIR302A MIR302B MIR302C MIR302D MIR3064 MIR30C1 MIR30E MIR3115 MIR3124 MIR3125 MIR3127 MIR3128 MIR3131 MIR3134 MIR3136 MIR3141 MIR3142 MIR3143 MIR3146 MIR3150A MIR3150B MIR3152 MIR3153 MIR3154 MIR3155A
MIR3155B MIR3157 MIR3165 MIR3167 MIR3175 MIR3176 MIR3178 MIR3184 MIR3185 MIR3187 MIR3188 MIR3189 MIR3190 MIR3191 MIR3193 MIR3198-2 MIR3199-1 MIR3199-2 MIR31HG MIR32 MIR3200 MIR3201 MIR3202-1 MIR3202-2 MIR320A
MIR320B2 MIR320C1 MIR320E MIR323A MIR323B MIR324 MIR326 MIR328 MIR329-1 MIR329-2 MIR330 MIR335 MIR345 MIR34B MIR34C MIR3529 MIR3591 MIR3609 MIR3610 MIR3613 MIR3615 MIR3616 MIR3618 MIR3619 MIR362
MIR3621 MIR3648-1 MIR3649 MIR3650 MIR3651 MIR3652 MIR3655 MIR3656 MIR3658 MIR365A MIR365B MIR3661 MIR3662 MIR3664 MIR3665 MIR3667HG MIR367 MIR3677 MIR3678 MIR3679 MIR3684 MIR3687-1 MIR3688-1 MIR3688-2 MIR3691
MIR3692 MIR3714 MIR371A MIR371B MIR372 MIR373 MIR374A MIR374B MIR374C MIR375 MIR376A1 MIR376A2 MIR376B MIR376C MIR378D2 MIR380 MIR382 MIR3911 MIR3912 MIR3913-1 MIR3913-2 MIR3917 MIR3918 MIR3922 MIR3925
MIR3928 MIR3935 MIR3936 MIR3936HG MIR3939 MIR3942 MIR3944 MIR3945 MIR3960 MIR3975 MIR3978 MIR421 MIR423 MIR424 MIR425 MIR4251 MIR4252 MIR4253 MIR4254 MIR4256 MIR4257 MIR4258 MIR4263 MIR4269 MIR4270
MIR4273 MIR4275 MIR4276 MIR4277 MIR4278 MIR4279 MIR4280 MIR4281 MIR4284 MIR4285 MIR4287 MIR4288 MIR4289 MIR4291 MIR4295 MIR4298 MIR4299 MIR4301 MIR4309 MIR4311 MIR4313 MIR432 MIR4322 MIR4323 MIR4417
MIR4420 MIR4426 MIR4427 MIR4429 MIR4434 MIR4437 MIR4439 MIR4441 MIR4442 MIR4443 MIR4449 MIR4453 MIR4453HG MIR4454 MIR4457 MIR4458 MIR4460 MIR4461 MIR4462 MIR4466 MIR4468 MIR4469 MIR4470 MIR4472-2 MIR4473
MIR4476 MIR4479 MIR4480 MIR4482 MIR4488 MIR4492 MIR4493 MIR4497 MIR4498 MIR449A MIR449B MIR449C MIR4500HG MIR4503 MIR4505 MIR4508 MIR4513 MIR4514 MIR4515 MIR4519 MIR451A MIR451B MIR4520-1 MIR4520-2 MIR4521
MIR4522 MIR4523 MIR4526 MIR4529 MIR4530 MIR4533 MIR4534 MIR4535 MIR4536-1 MIR4632 MIR4633 MIR4634 MIR4636 MIR4638 MIR4639 MIR4642 MIR4644 MIR4645 MIR4646 MIR4647 MIR4651 MIR4655 MIR4657 MIR4658 MIR4659A
MIR4659B MIR4663 MIR4664 MIR4665 MIR4666A MIR4670 MIR4672 MIR4673 MIR4674 MIR4676 MIR4678 MIR4681 MIR4682 MIR4683 MIR4684 MIR4687 MIR4690 MIR4691 MIR4692 MIR4693 MIR4694 MIR4695 MIR4699 MIR4700 MIR4701
MIR4703 MIR4706 MIR4707 MIR4708 MIR4709 MIR4710 MIR4711 MIR4712 MIR4713 MIR4714 MIR4716 MIR4717 MIR4719 MIR4720 MIR4721 MIR4724 MIR4725 MIR4726 MIR4727 MIR4728 MIR4729 MIR4730 MIR4732 MIR4733 MIR4734
MIR4736 MIR4737 MIR4738 MIR4740 MIR4741 MIR4742 MIR4744 MIR4745 MIR4746 MIR4747 MIR4749 MIR4750 MIR4751 MIR4754 MIR4756 MIR4757 MIR4759 MIR4763 MIR4764 MIR4766 MIR4767 MIR4768 MIR4769 MIR4770 MIR4772
MIR4774 MIR4778 MIR4779 MIR4780 MIR4781 MIR4782 MIR4783 MIR4784 MIR4785 MIR4787 MIR4792 MIR4795 MIR4797 MIR4798 MIR4799 MIR4801 MIR4802 MIR4803 MIR484 MIR485 MIR486-1 MIR487A MIR492 MIR499A MIR499B
MIR500B MIR501 MIR503 MIR504 MIR5047 MIR505 MIR512-1 MIR512-2 MIR518C MIR520C MIR545 MIR548AD MIR548AI MIR548AN MIR548C MIR548F1 MIR548F4 MIR548H4 MIR548J MIR548M MIR548N MIR548O2 MIR548Q MIR548W MIR548Z
MIR549A MIR554 MIR555 MIR557 MIR561 MIR563 MIR564 MIR567 MIR568 MIR570 MIR572 MIR573 MIR574 MIR586 MIR589 MIR592 MIR595 MIR596 MIR600 MIR600HG MIR601 MIR602 MIR611 MIR612 MIR614
MIR615 MIR617 MIR618 MIR620 MIR623 MIR626 MIR628 MIR629 MIR630 MIR631 MIR632 MIR635 MIR636 MIR638 MIR639 MIR641 MIR644A MIR645 MIR646HG MIR647 MIR648 MIR654 MIR658 MIR659 MIR662
MIR663A MIR663B MIR664A MIR668 MIR670 MIR671 MIR675 MIR7-2 MIR7-3 MIR7-3HG MIR718 MIR758 MIR759 MIR760 MIR762 MIR766 MIR770 MIR877 MIR885 MIR891B MIR9-1 MIR9-2 MIR9-2HG MIR9-3 MIR920
MIR92A1 MIR92B MIR93 MIR933 MIR934 MIR935 MIR936 MIR937 MIR938 MIR940 MIR941-1 MIR941-2 MIR941-3 MIR941-4 MIR942 MIR943 MIR99B MIRLET7A1 MIRLET7A3 MIRLET7B MIRLET7BHG MIRLET7D MIRLET7E MIRLET7F1 MIRLET7I
MIS12 MIS18A MIS18BP1 MISO1 MITD1 MITF MIX23 MIXL1 MKI67 MKKS MKLN1 MKNK1 MKNK2 MKRN1 MKRN2 MKRN3 MKS1 MKX MLEC MLF1 MLF2 MLH1 MLH3 MLKL MLLT1
MLLT10 MLLT10P1 MLLT11 MLLT3 MLLT6 MLNR MLST8 MLX MLXIP MLXIPL MLYCD MMAA MMAB MMACHC MMADHC MMD MMD2 MME MMEL1 MMGT1 MMP10 MMP11 MMP14 MMP15 MMP16
MMP17 MMP19 MMP2 MMP24 MMP25 MMP28 MMP9 MMRN1 MMRN2 MMS19 MMS22L MMUT MN1 MNAT1 MND1 MNDA MNS1 MNT MNX1 MOAP1 MOB1A MOB1B MOB2 MOB3A MOB3B
MOB3C MOB4 MOBP MOCOS MOCS1 MOCS2 MOCS3 MOGAT1 MOGAT2 MOGAT3 MOGS MOK MON1A MON1B MON2 MORC2 MORC2-AS1 MORC3 MORC4 MORF4L1 MORF4L2 MORN1 MORN2 MORN3 MORN4
MORN5 MOSMO MOSPD1 MOSPD2 MOSPD3 MOV10 MOV10L1 MOXD1 MOXD2P MPC1 MPC2 MPDU1 MPEG1 MPG MPHOSPH10 MPHOSPH6 MPHOSPH8 MPI MPLKIP MPND MPP1 MPP2 MPP3 MPP4 MPPE1
MPPED1 MPPED2 MPRIP MPST MPV17 MPV17L MPV17L2 MPZ MPZL1 MPZL2 MPZL3 MR1 MRAP2 MRAS MRC2 MRE11 MREG MRFAP1 MRFAP1L1 MRGBP MRGPRF MRGPRG MRGPRG-AS1 MRGPRX1 MRGPRX4
MRI1 MRM1 MRM2 MRNIP MROH2B MROH6 MROH7 MROH7-TTC4 MROH8 MROH9 MRPL1 MRPL10 MRPL11 MRPL12 MRPL13 MRPL14 MRPL15 MRPL16 MRPL17 MRPL18 MRPL19 MRPL2 MRPL20 MRPL21 MRPL22
MRPL23 MRPL23-AS1 MRPL24 MRPL27 MRPL28 MRPL3 MRPL30 MRPL32 MRPL33 MRPL34 MRPL35 MRPL36 MRPL37 MRPL38 MRPL39 MRPL4 MRPL40 MRPL41 MRPL42 MRPL42P5 MRPL43 MRPL44 MRPL45 MRPL45P2 MRPL46
MRPL47 MRPL48 MRPL49 MRPL50 MRPL51 MRPL52 MRPL53 MRPL54 MRPL55 MRPL57 MRPL58 MRPL9 MRPS10 MRPS11 MRPS12 MRPS14 MRPS15 MRPS16 MRPS17 MRPS18A MRPS18B MRPS18C MRPS2 MRPS21 MRPS22
MRPS23 MRPS24 MRPS25 MRPS26 MRPS27 MRPS28 MRPS30 MRPS31 MRPS33 MRPS34 MRPS35 MRPS5 MRPS6 MRPS7 MRPS9 MRRF MRS2 MRS2P2 MRTFA MRTFB MRTO4 MS4A1 MS4A10 MS4A13 MS4A3
MS4A5 MS4A6A MS4A7 MSANTD2 MSANTD3 MSANTD4 MSC MSGN1 MSH2 MSH3 MSH4 MSH6 MSI1 MSI2 MSL1 MSL2 MSL3 MSL3B MSLN MSMB MSMO1 MSN MSR1 MSRA MSRB1
MSRB2 MSRB3 MSS51 MST1 MST1P2 MST1R MSTO1 MSTO2P MSX1 MSX2 MSX2P1 MT1DP MT1E MT1F MT1G MT1H MT1IP MT1M MT1X MT2A MT3 MT4 MTA1 MTA2 MTA3
MTAP MTARC1 MTARC2 MTBP MTCH1 MTCH2 MTCL1 MTCP1 MTDH MTERF1 MTERF2 MTERF3 MTERF4 MTF1 MTF2 MTFMT MTFP1 MTFR1 MTFR1L MTFR2 MTG1 MTG2 MTHFD1 MTHFD1L MTHFD2
MTHFD2L MTHFR MTHFS MTHFSD MTIF2 MTIF3 MTM1 MTMR1 MTMR10 MTMR11 MTMR12 MTMR14 MTMR2 MTMR3 MTMR4 MTMR6 MTMR7 MTMR8 MTMR9 MTMR9LP MTNAP1 MTNR1A MTNR1B MTO1 MTOR
MTPAP MTPN MTR MTRES1 MTRF1 MTRF1L MTRFR MTRNR2L1 MTRNR2L8 MTRR MTSS1 MTSS2 MTTP MTURN MTUS1 MTX1 MTX2 MTX3 MUC1 MUC12 MUC13 MUC20 MUC4 MUCL1 MUCL3
MUL1 MUM1 MUS81 MUTYH MVB12A MVB12B MVD MVK MVP MX1 MX2 MXD1 MXD3 MXD4 MXI1 MXRA5 MXRA7 MXRA8 MYADM MYB MYBBP1A MYBL1 MYBL2 MYBPC2 MYBPC3
MYBPHL MYC MYCBP MYCBP2 MYCBPAP MYCL MYCN MYCNOS MYD88 MYDGF MYEF2 MYEOV MYF6 MYG1 MYH10 MYH11 MYH14 MYH16 MYH2 MYH7 MYH7B MYH9 MYL11 MYL12A MYL12B
MYL2 MYL4 MYL5 MYL6 MYL6B MYL7 MYL9 MYLIP MYLK MYLK-AS1 MYLK2 MYLK3 MYNN MYO10 MYO15A MYO15B MYO18A MYO18B MYO19 MYO1B MYO1C MYO1D MYO1E MYO1F MYO1G
MYO3A MYO3B MYO5A MYO5B MYO5C MYO6 MYO7A MYO9A MYO9B MYOC MYOCD MYOD1 MYOF MYOM1 MYOM2 MYOM3 MYORG MYOZ1 MYOZ3 MYPN MYPOP MYRF MYRF-AS1 MYRIP MYSM1
MYT1 MYT1L MYZAP MZB1 MZF1 MZT1 MZT2A MZT2B N4BP1 N4BP2 N4BP2L1 N4BP2L2 N4BP3 NAA10 NAA11 NAA15 NAA16 NAA20 NAA25 NAA30 NAA35 NAA38 NAA40 NAA50 NAA60
NAA80 NAAA NAALAD2 NAALADL1 NAALADL2 NAB1 NAB2 NABP1 NABP2 NACA NACA2 NACA4P NACC1 NACC2 NADK NADK2 NADSYN1 NAE1 NAF1 NAGA NAGK NAGLU NAGPA NAGS NAIF1
NALCN NALF1 NALF2 NAMPT NANOG NANOS1 NANP NANS NAP1L1 NAP1L2 NAP1L3 NAP1L4 NAP1L5 NAP1L6P NAPA NAPB NAPEPLD NAPG NAPRT NAPSA NARF NARS1 NARS2 NASP NAT10
NAT14 NAT16 NAT8B NAT9 NATD1 NAV1 NAV2-AS4 NAXD NAXE NBAS NBEA NBEAL1 NBEAL2 NBN NBPF1 NBPF10 NBPF15 NBPF3 NBR1 NBR2 NCALD NCAM1 NCAM2 NCAN NCAPD2
NCAPD3 NCAPG NCAPG2 NCAPH NCAPH2 NCBP1 NCBP2 NCBP3 NCCRP1 NCDN NCEH1 NCF1 NCF2 NCF4 NCK1 NCK2 NCKAP1 NCKAP1L NCKAP5L NCKIPSD NCLN NCMAP NCOA2 NCOA3 NCOA4
NCOA5 NCOA6 NCOA7 NCOR1 NCOR2 NCR1 NCR2 NCR3LG1 NCRUPAR NCS1 NCSTN NDC1 NDC80 NDE1 NDEL1 NDFIP1 NDFIP2 NDN NDNF NDOR1 NDP NDRG1 NDRG2 NDRG3 NDRG4
NDST2 NDST3 NDUFA1 NDUFA10 NDUFA11 NDUFA12 NDUFA13 NDUFA2 NDUFA3 NDUFA5 NDUFA6 NDUFA7 NDUFA8 NDUFA9 NDUFAB1 NDUFAF1 NDUFAF2 NDUFAF3 NDUFAF4 NDUFAF5 NDUFAF6 NDUFAF7 NDUFAF8 NDUFB1 NDUFB10
NDUFB11 NDUFB2 NDUFB3 NDUFB4 NDUFB5 NDUFB6 NDUFB7 NDUFB8 NDUFB9 NDUFC1 NDUFC2 NDUFC2-KCTD14 NDUFS1 NDUFS2 NDUFS3 NDUFS4 NDUFS5 NDUFS6 NDUFS7 NDUFS8 NDUFV1 NDUFV2 NDUFV3 NEAT1 NEBL
NECAB1 NECAB3 NECAP1 NECAP2 NEDD1 NEDD4 NEDD4L NEDD8 NEDD8-MDP1 NEDD9 NEFH NEFL NEFM NEGR1 NEIL1 NEIL2 NEIL3 NEK1 NEK10 NEK11 NEK2 NEK3 NEK4 NEK5 NEK6
NEK7 NEK8 NEK9 NELFA NELFB NELFCD NELL1 NEMF NENF NEO1 NES NET1 NETO1 NETO2 NEU1 NEU3 NEU4 NEURL1 NEURL1B NEURL2 NEURL3 NEURL4 NEUROD1 NEUROD2 NEUROD4
NEUROG1 NEUROG2 NEUROG3 NEXMIF NEXN NF1 NF2 NFAT5 NFATC1 NFATC2 NFATC2IP NFATC3 NFATC4 NFE2 NFE2L1 NFE2L2 NFE2L3 NFIA NFIC NFIL3 NFIX NFKB1 NFKB2 NFKBIA NFKBIB
NFKBID NFKBIE NFKBIL1 NFKBIZ NFRKB NFS1 NFU1 NFX1 NFXL1 NFYA NFYB NFYC NGB NGDN NGF NGLY1 NGRN NHEJ1 NHLH1 NHLH2 NHLRC1 NHLRC2 NHLRC3 NHLRC4 NHP2
NHS NHSL1 NHSL1-AS1 NHSL3 NIBAN1 NIBAN2 NIBAN3 NICN1 NICOL1 NID1 NID2 NIF3L1 NIFK NIM1K NIN NINJ1 NINJ2 NINL NIP7 NIPA1 NIPA2 NIPAL1 NIPAL2 NIPAL3 NIPAL4
NIPBL NIPSNAP1 NIPSNAP2 NIPSNAP3A NIPSNAP3B NISCH NIT1 NIT2 NKAIN1 NKAIN2 NKAIN3 NKAIN4 NKAP NKAPD1 NKAPP1 NKD1 NKG7 NKIRAS1 NKIRAS2 NKRF NKTR NKX1-2 NKX2-1 NKX2-2 NKX2-3
NKX2-4 NKX2-5 NKX2-6 NKX2-8 NKX3-1 NKX3-2 NKX6-1 NKX6-2 NKX6-3 NLE1 NLGN1 NLGN2 NLGN3 NLGN4X NLK NLN NLRC3 NLRC4 NLRP11 NLRP12 NLRP14 NLRP2 NLRP4 NLRX1 NMB
NMBR NMD3 NME1 NME1-NME2 NME2 NME3 NME4 NME6 NME7 NME9 NMI NMNAT1 NMNAT2 NMNAT3 NMRAL1 NMRAL2P NMRK1 NMRK2 NMT1 NMT2 NMU NMUR1 NMUR2 NNAT NNMT
NNT NOA1 NOB1 NOBOX NOC2L NOC3L NOC4L NOCT NOD1 NOD2 NODAL NOG NOL10 NOL11 NOL12 NOL3 NOL4 NOL4L NOL6 NOL7 NOL8 NOL9 NOLC1 NOM1 NONO
NOP10 NOP14 NOP14-AS1 NOP16 NOP2 NOP53 NOP56 NOP58 NOP9 NOPCHAP1 NOS1 NOS1AP NOS3 NOSIP NOSTRIN NOTCH1 NOTCH2 NOTCH2NLA NOTCH3 NOTO NOTUM NOVA1 NOVA2 NOXA1 NOXO1
NOXRED1 NPAS1 NPAS2 NPAS3 NPAS4 NPAT NPB NPBWR1 NPBWR2 NPC1 NPC2 NPDC1 NPEPPS NPFF NPFFR1 NPHP1 NPHP3 NPHP3-ACAD11 NPHP3-AS1 NPHP4 NPHS2 NPL NPLOC4 NPM1 NPM2
NPM3 NPNT NPPA NPPA-AS1 NPPB NPPC NPR1 NPR2 NPR3 NPRL2 NPRL3 NPS NPTN NPTX1 NPTXR NPW NPY NPY1R NPY2R NPY4R NPY5R NQO1 NQO2 NR0B1 NR0B2
NR1D1 NR1D2 NR1H2 NR1H3 NR1I3 NR2C1 NR2C2 NR2C2AP NR2E1 NR2E3 NR2F1 NR2F2 NR2F6 NR3C1 NR3C2 NR4A1 NR4A2 NR4A3 NR5A2 NR6A1 NRAD1 NRADDP NRAP NRARP NRAS
NRBF2 NRBP1 NRBP2 NRCAM NRDC NRDE2 NREP NRF1 NRG1 NRG2 NRG3 NRG4 NRGN NRIP1 NRIP2 NRIP3 NRK NRL NRM NRN1 NRN1L NRON NRP1 NRP2 NRROS
NRSN1 NRSN2 NRXN1 NRXN2 NRXN3 NSA2 NSD1 NSDHL NSFL1C NSG1 NSG2 NSL1 NSMAF NSMCE1 NSMCE2 NSMCE3 NSMCE4A NSMF NSRP1 NSUN2 NSUN3 NSUN4 NSUN5 NSUN6 NSUN7
NT5C NT5C1A NT5C2 NT5C3A NT5C3B NT5DC1 NT5DC2 NT5DC3 NT5E NT5M NTAN1 NTF3 NTF4 NTHL1 NTMT1 NTN1 NTN3 NTN4 NTN5 NTNG1 NTNG2 NTPCR NTRK2 NTRK3 NTS
NTSR1 NTSR2 NUAK1 NUAK2 NUB1 NUBP1 NUBP2 NUBPL NUCB1 NUCB2 NUCKS1 NUCLEOLIN NUDC NUDCD1 NUDCD2 NUDCD3 NUDT1 NUDT10 NUDT11 NUDT12 NUDT13 NUDT14 NUDT15 NUDT16 NUDT16L1
NUDT16L2P NUDT17 NUDT18 NUDT19 NUDT2 NUDT21 NUDT22 NUDT3 NUDT4 NUDT4B NUDT5 NUDT6 NUDT7 NUDT8 NUDT9 NUF2 NUFIP1 NUFIP2 NUMA1 NUMB NUMBL NUP107 NUP133 NUP153 NUP155
NUP160 NUP188 NUP205 NUP210 NUP210L NUP214 NUP35 NUP37 NUP42 NUP43 NUP50 NUP54 NUP58 NUP62 NUP62CL NUP85 NUP88 NUP93 NUP98 NUPR1 NUS1 NUSAP1 NUTF2 NUTM1 NVL
NWD1 NWD2 NXF1 NXN NXNL2 NXPE1 NXPE3 NXPE4 NXPH1 NXPH2 NXPH3 NXPH4 NXT1 NXT2 NYAP1 NYAP2 NYNRIN OAF OARD1 OAS1 OAS2 OAS3 OAT OAZ1 OAZ2
OAZ3 OBP2B OBSCN OBSL1 OCA2 OCEL1 OCIAD1 OCIAD2 OCLM OCLN OCRL ODAD1 ODAD2 ODAD3 ODAPH ODC1 ODF2 ODF2L ODF4 ODR4 OFD1 OGA OGDH OGDHL OGFOD1
OGFOD2 OGFOD3 OGFR OGFRL1 OGG1 OGN OGT OIP5 OIP5-AS1 OIT3 OLA1 OLAH OLFM1 OLFM2 OLFM3 OLFML1 OLFML2A OLFML2B OLFML3 OLIG1 OLIG3 OLMALINC OMA1 OMD ONECUT1
ONECUT2 ONECUT3 OOSP2 OPA1 OPA3 OPHN1 OPLAH OPN1LW OPN1SW OPN3 OPN4 OPRD1 OPRK1 OPRL1 OPRM1 OPTC OPTN OR10A5 OR10G8 OR10H2 OR10K1 OR10Q1 OR10T2 OR10W1 OR11H6
OR13C3 OR13H1 OR14C36 OR1F2P OR1G1 OR1I1 OR1J1 OR1J2 OR1J4 OR1L1 OR1L3 OR1L8 OR1N2 OR2A12 OR2A14 OR2AE1 OR2AK2 OR2B11 OR2C1 OR2F1 OR2F2 OR2L13 OR2T1 OR2W1 OR3A3
OR4C3 OR4D10 OR4D5 OR4F15 OR4F6 OR4K1 OR4K14 OR4K15 OR4K2 OR4L1 OR4M2 OR4N3P OR4N4 OR4N5 OR4Q3 OR4X1 OR51B5 OR51B6 OR51D1 OR51E1 OR51G1 OR51I1 OR51I2 OR51L1 OR51S1
OR51T1 OR51V1 OR52A1 OR52A5 OR52B4 OR52E2 OR52J3 OR52N1 OR52N2 OR52N5 OR52R1 OR52W1 OR56A1 OR56A5 OR56B1 OR56B4 OR5A2 OR5AK2 OR5AN1 OR5B12 OR5B17 OR5B21 OR5C1 OR5D18 OR5H2
OR5L1 OR5M9 OR6A2 OR6B1 OR6B2 OR6C70 OR6F1 OR6S1 OR6V1 OR6X1 OR7A10 OR7D2 OR7G2 OR7G3 OR8A1 OR8B4 OR8D4 OR8G5 OR8H2 OR8I2 OR8K3 OR8U1 OR8U3 OR8U8 OR9A2
OR9G1 OR9G9 OR9Q1 OR9Q2 ORAI1 ORAI2 ORAI3 ORC1 ORC2 ORC3 ORC4 ORC5 ORC6 ORM1 ORM2 ORMDL1 ORMDL2 ORMDL3 OS9 OSBP OSBP2 OSBPL10 OSBPL11 OSBPL1A OSBPL2
OSBPL3 OSBPL5 OSBPL6 OSBPL7 OSBPL8 OSBPL9 OSCAR OSCP1 OSER1 OSGEP OSGEPL1 OSGIN1 OSGIN2 OSM OSMR OSR1 OSR2 OST4 OSTC OSTCP1 OSTF1 OSTM1 OTOF OTOP1 OTOP2
OTOP3 OTOR OTP OTUB1 OTUD1 OTUD3 OTUD4 OTUD5 OTUD6B OTUD7B OTULIN OTULINL OTX1 OTX2 OTX2-AS1 OVCA2 OVOL1 OVOL2 OXA1L OXCT1 OXCT2 OXER1 OXGR1 OXLD1 OXNAD1
OXR1 OXSM OXSR1 OXT OXTR P2RX1 P2RX2 P2RX3 P2RX4 P2RX5 P2RX5-TAX1BP3 P2RX6 P2RX6P P2RX7 P2RY1 P2RY10 P2RY11 P2RY2 P2RY4 P2RY8 P3H1 P3H2 P3H3 P3H4 P4HA1
P4HA2 P4HA3 P4HB P4HTM PA2G4 PA2G4P4 PAAF1 PABIR1 PABIR2 PABIR3 PABPC1 PABPC1L PABPC3 PABPC4 PABPC4L PABPC5 PABPN1 PACRG PACRGL PACS1 PACS2 PACSIN1 PACSIN2 PACSIN3 PADI1
PADI2 PADI4 PAEP PAF1 PAFAH1B1 PAFAH1B2 PAFAH1B3 PAFAH2 PAG1 PAGE1 PAGE3 PAGE4 PAGE5 PAGR1 PAH PAICS PAIP1 PAIP2 PAIP2B PAK1 PAK1IP1 PAK2 PAK3 PAK4 PAK5
PAK6-AS1 PALB2 PALD1 PALM PALM2AKAP2 PALM3 PALMD PALS1 PALS2 PAM PAM16 PAMR1 PAN2 PAN3 PAN3-AS1 PANK1 PANK2 PANK3 PANK4 PANX1 PANX2 PAOX PAPLN PAPOLA PAPOLG
PAPSS1 PAPSS2 PAQR3 PAQR4 PAQR5 PAQR6 PAQR7 PAQR8 PAQR9 PARD3 PARD3B PARD6A PARD6B PARD6G PARK7 PARL PARM1 PARN PARP1 PARP10 PARP11 PARP12 PARP14 PARP15 PARP16
PARP2 PARP3 PARP4 PARP6 PARP8 PARP9 PARPBP PARS2 PARVA PARVB PARVG PASK PATE2 PATE4 PATJ PATL1 PATZ1 PAWR PAX1 PAX2 PAX3 PAX4 PAX5 PAX6 PAX6-AS1
PAX7 PAX8 PAX9 PAXBP1 PAXBP1-AS1 PAXIP1 PAXX PBDC1 PBK PBLD PBRM1 PBX1 PBX2 PBX3 PBX4 PBXIP1 PC PCAT4 PCBD1 PCBD2 PCBP1 PCBP1-AS1 PCBP2 PCBP3 PCBP4
PCCA PCCB PCDH1 PCDH10 PCDH12 PCDH15 PCDH17 PCDH18 PCDH19 PCDH20 PCDH7 PCDH9 PCDHA10 PCDHA11 PCDHA12 PCDHA13 PCDHA2 PCDHA3 PCDHA4 PCDHA8 PCDHAC1 PCDHAC2 PCDHB1 PCDHB14 PCDHB15
PCDHB16 PCDHB17P PCDHB19P PCDHB2 PCDHB3 PCDHB4 PCDHB5 PCDHB9 PCDHGA10 PCDHGA12 PCDHGA2 PCDHGA3 PCDHGA8 PCDHGB5 PCDHGB6 PCDHGB7 PCDHGB8P PCDHGC3 PCDHGC4 PCDHGC5 PCED1A PCED1B PCF11 PCGF1 PCGF2
PCGF3 PCGF5 PCGF6 PCID2 PCLAF PCOTH PEAK3 PEX39 PGBDF PGCKA1 PGGHG PHAF1 PHETA1 PHETA2 PHF24 PICSAR PIERCE1 PIMREG PJVK PLAAT1 PLAAT2 PLAAT5 PLEKHG7 PLPPR1 PLPPR2
PLPPR3 PLPPR4 PLPPR5 POFUT3 POFUT4 POGLUT2 POGLUT3 POLR1G POPDC1 POPDC1-AS1 POU2AF2 POU2AF3 PPP3CA-DT PRDM10-DT PRECSIT PRKN PRMT2IP PRORP PRXL2A PRXL2B PRXL2C PSMA3-AS1 PSME3IP1 PUDP PUM3
PZP2P QNG1 QTGAL QTMAN RAB5IF RACK1 RADX RAMAC RBIS REDIC1 RELCH RESF1 RETREG1 RETREG2 RETREG3 REX1BD REXO6P RFLNB RHEX RIDA RIGI RIMOC1 RIOX1 RIOX2 RIPOR1
RIPOR2 RIPOR3 RLIG1 RMC1 RMP64 RNF32-DT RPP38-DT RRM2 RTL10 RTL6 RTL8A RTL8B RTL8C RTRAF RUBCN RUBCNL RUMY1 RUMY4 RUSF1 S1PR3 SACK1A SACK1B SACK1D SACK1E SACK1F
SACK1G SACK1H SAMTOR SANBR SAXO5 SAXO6 SELENOH SELENOI SEPTIN4 SGF29 SHFL SHISAL2A SHISAL2B SHLD1 SHLD2 SHOC1 SHTN1 SINHCAF SIRAL1 SIRAL2 SLC33A2 SLC49A3 SLC49A4 SLC60A1 SLC60A2
SLC61A1 SLC67A2 SLC71A1 SLC71A2 SLC71A3P SLC75A1 SLEAR SLF1 SLF2 SLIRP-OT1 SLX9 SMIM26 SMIM29 SMIM45 SNHG28 SNHG29 SNHG32 SNORD138 SNU13 SPACA9 SPATA31F1 SPATA31H1 SPATA46 SPEN-AS1 SPINDOC
SPMAP1 SPMIP2 SPMIP3 SPMIP4 SPMIP5 SPOUT1 SPRING1 STEEP1 STMP1 STN1 STPG4 STUM SVBP TAFA2 TAFA4 TAFA5 TAMALIN TASL TASOR TASOR2 TCIM TEDC1 TEDC2 TEKTIP1 TEKTL1
TENT2 TENT4A TENT4B TENT5A TENT5B TENT5C TENT5D TEPSIN TESMIN TEX56P TIMCC TIMM29 TLCD3A TLCD3B TLE5 TLNRD1 TMEM121B TMEM131L TMEM250 TMEM266 TMEM267 TMEM268 TMEM272 TMEM273 TMEM277P
TMEM94 TMT1A TNFRSF10A-DT TOGARAM1 TOP6BL TRAPPC14 TRIR TRMO TSLIG2 TSLIG3A TSLIG3B TSLIG3C TWNK UQCC4 UQCC6 USF3 UTP25 UTP4 VCF1 VCF2 VEGFD VIRMA VMA22 VPS26C VPS35L
VPS50 VSIR VXN WASHC2A WASHC2C WASHC3 WASHC4 WASHC5 WDCP WDR97 WHRN XTBD1 YJU2 YJU2B YWHAH-AS1 ZBED11 ZBED8L ZFTA ZFTRAF1 ZNF22-AS1 ZNF473CR ZNF875 ZNG1B
